# systolic heart failure

Organism: Homo sapiens
Source: Rat Genome Database disease ontology annotations
Evidence codes: EXP inferred from experiment; IAGP association of genotype and phenotype; IDA direct assay; IEP expression pattern

Heart failure caused by abnormal myocardial contraction during SYSTOLE leading to defective cardiac emptying.

Genes annotated directly (5):
- BMP10 (bone morphogenetic protein 10): EXP from CTD PMID:31712309
- DSG2 (desmoglein 2): IAGP from ClinVar PMID:23861362
- HSPA1A (heat shock protein family A (Hsp70) member 1A): disease progression, IEP PMID:23564583
- MYH6 (myosin heavy chain 6): EXP from CTD PMID:31078745
- NPPB (natriuretic peptide B): IDA PMID:23122795; IEP PMID:23725445

Identifier: DOID:9651
Synonyms: Systolic Heart Failures
Parent terms: is a congestive heart failure
